Organism: Homo sapiens
Source: DisGeNET, all sources
Class: Disease or Syndrome

Score 0.3 or more (28):
- AR (androgen receptor)
- BMAL1 (basic helix-loop-helix ARNT like 1)
- CEBPA (CCAAT enhancer binding protein alpha)
- CEBPB (CCAAT enhancer binding protein beta)
- CCN2 (cellular communication network factor 2)
- CYP17A1 (cytochrome P450 family 17 subfamily A member 1)
- CYP19A1 (cytochrome P450 family 19 subfamily A member 1)
- DHFR (dihydrofolate reductase)
- ESR1 (estrogen receptor 1)
- ESR2 (estrogen receptor 2)
- FSHB (follicle stimulating hormone subunit beta)
- NR5A2 (nuclear receptor subfamily 5 group A member 2)
- LEP (leptin)
- LEPR (leptin receptor)
- LHB (luteinizing hormone subunit beta)
- LIF (LIF interleukin 6 family cytokine)
- MTHFR (methylenetetrahydrofolate reductase)
- PAPPA (pappalysin 1)
- MAPK1 (mitogen-activated protein kinase 1)
- MAPK3 (mitogen-activated protein kinase 3)
- PRL (prolactin)
- SMO (smoothened, frizzled class receptor)
- NR2F2 (nuclear receptor subfamily 2 group F member 2)
- TP53 (tumor protein p53)
- NR1I2 (nuclear receptor subfamily 1 group I member 2)
- CACNA2D2 (calcium voltage-gated channel auxiliary subunit alpha2delta 2)
- ADIPOR1 (adiponectin receptor 1)
- ADIPOR2 (adiponectin receptor 2)

Score below 0.1, mostly text-mined (5):
FANCA, NR4A1, OTX2, NUP107, DCAF17

Disease: Subfertility, Female
UMLS: C0341869
